Organism: Mus musculus
Source: miEAA, GO Annotations indirect mature

microRNAs (130):
- mmu-let-7b-5p
- mmu-miR-106a-5p
- mmu-miR-106b-5p
- mmu-miR-10a-5p
- mmu-miR-10b-5p
- mmu-miR-1187
- mmu-miR-1190
- mmu-miR-1192
- mmu-miR-1198-5p
- mmu-miR-1199-5p
- mmu-miR-122-5p
- mmu-miR-124-3p
- mmu-miR-126a-3p
- mmu-miR-129-5p
- mmu-miR-133a-3p
- mmu-miR-136-5p
- mmu-miR-140-5p
- mmu-miR-146a-5p
- mmu-miR-150-5p
- mmu-miR-155-5p
- mmu-miR-15a-5p
- mmu-miR-15b-5p
- mmu-miR-16-5p
- mmu-miR-17-3p
- mmu-miR-17-5p
- mmu-miR-1839-5p
- mmu-miR-184-3p
- mmu-miR-185-5p
- mmu-miR-1895
- mmu-miR-18a-5p
- mmu-miR-1906
- mmu-miR-1907
- mmu-miR-190a-5p
- mmu-miR-194-5p
- mmu-miR-1943-5p
- mmu-miR-195a-5p
- mmu-miR-1968-5p
- mmu-miR-19b-3p
- mmu-miR-1a-3p
- mmu-miR-1b-5p
- mmu-miR-200a-3p
- mmu-miR-20a-5p
- mmu-miR-20b-5p
- mmu-miR-210-3p
- mmu-miR-214-3p
- mmu-miR-24-3p
- mmu-miR-290a-5p
- mmu-miR-291b-3p
- mmu-miR-292a-5p
- mmu-miR-297a-5p
- mmu-miR-297b-3p
- mmu-miR-298-5p
- mmu-miR-29a-3p
- mmu-miR-29b-3p
- mmu-miR-301b-3p
- mmu-miR-3065-5p
- mmu-miR-3072-3p
- mmu-miR-3082-5p
- mmu-miR-3090-5p
- mmu-miR-3097-3p
- mmu-miR-30e-5p
- mmu-miR-322-5p
- mmu-miR-324-3p
- mmu-miR-329-3p
- mmu-miR-339-5p
- mmu-miR-340-5p
- mmu-miR-343
- mmu-miR-344d-3p
- mmu-miR-344e-3p
- mmu-miR-346-3p
- mmu-miR-3473a
- mmu-miR-3473c
- mmu-miR-3473d
- mmu-miR-351-5p
- mmu-miR-362-3p
- mmu-miR-362-5p
- mmu-miR-375-3p
- mmu-miR-381-3p
- mmu-miR-384-3p
- mmu-miR-410-3p
- mmu-miR-421-3p
- mmu-miR-425-5p
- mmu-miR-466a-3p
- mmu-miR-466a-5p
- mmu-miR-466b-3p
- mmu-miR-466c-3p
- mmu-miR-466d-3p
- mmu-miR-466d-5p
- mmu-miR-466e-3p
- mmu-miR-466e-5p
- mmu-miR-466f-3p
- mmu-miR-466i-3p
- mmu-miR-466i-5p
- mmu-miR-466k
- mmu-miR-466l-5p
- mmu-miR-466m-3p
- mmu-miR-466n-5p
- mmu-miR-466o-3p
- mmu-miR-466p-3p
- mmu-miR-466p-5p
- mmu-miR-467g
- mmu-miR-494-3p
- mmu-miR-495-3p
- mmu-miR-497a-5p
- mmu-miR-499-5p
- mmu-miR-503-5p
- mmu-miR-509-5p
- mmu-miR-511-3p
- mmu-miR-5125
- mmu-miR-5135
- mmu-miR-539-3p
- mmu-miR-539-5p
- mmu-miR-541-5p
- mmu-miR-543-3p
- mmu-miR-544-5p
- mmu-miR-674-5p
- mmu-miR-686
- mmu-miR-703
- mmu-miR-706
- mmu-miR-712-5p
- mmu-miR-717
- mmu-miR-758-3p
- mmu-miR-761
- mmu-miR-7a-5p
- mmu-miR-882
- mmu-miR-883a-3p
- mmu-miR-883a-5p
- mmu-miR-883b-3p
- mmu-miR-9-5p
- mmu-miR-93-5p

microRNA set: negative regulation of extrinsic apoptotic signaling pathway (GO:2001237)
